Myelin P0 protein related
Homo sapiens, Harmonizome dataset InterPro Predicted Protein Domain Annotations

Link: https://www.ebi.ac.uk/interpro/entry/IPR000920
Set type: protein domain
Association: protein-protein domain associations by sequence similarity to domain signatures
Measurement: association by computational motif search

Genes (8):
JAML, MPZ, MPZL1, MPZL2, MPZL3, SCN2B, SCN4B, VSIG1
